# PMC10525260__F3

Organism: Homo sapiens
Source: Harmonizome dataset PFOCR Pathway Figure Associations 2024
Set type: pathway
Association: protein-pathway associations extracted from figures in published literature
Measurement: association by literature curation

Multi-Faceted Role of Cancer-Associated Adipocytes in Colorectal Cancer (Pathway Figure Optical Character Recognition, )

Genes (14):
- MMP1 (matrix metallopeptidase 1)
- LRP1 (LDL receptor related protein 1)
- PLOD2 (procollagen-lysine,2-oxoglutarate 5-dioxygenase 2)
- STAT3 (signal transducer and activator of transcription 3)
- CXCL2 (C-X-C motif chemokine ligand 2)
- WNT10B (Wnt family member 10B)
- PDE3B (phosphodiesterase 3B)
- WNT3A (Wnt family member 3A)
- UCP1 (uncoupling protein 1)
- FABP4 (fatty acid binding protein 4)
- LIN28B (lin-28 RNA binding posttranscriptional regulator B)
- CXCL1 (C-X-C motif chemokine ligand 1)
- TNF (tumor necrosis factor)
- PRDM16 (PR/SET domain 16)

Study: PMC10525260
Link: https://pfocr.wikipathways.org/figures/PMC10525260__F3.html
